positive regulation of nuclear-transcribed mRNA catabolic process, deadenylation-dependent decay
Mus musculus, Gene Ontology annotations

Any process that activates or increases the frequency, rate or extent of nuclear-transcribed mRNA catabolic process, deadenylation-dependent decay.

Identifier: GO:1900153
Synonyms: positive regulation of deadenylation-dependent mRNA decay; positive regulation of mRNA breakdown, deadenylation-dependent decay; positive regulation of mRNA catabolic process, deadenylation-dependent; positive regulation of mRNA catabolic process, deadenylylation-dependent; positive regulation of mRNA catabolism, deadenylation-dependent; positive regulation of mRNA catabolism, deadenylylation-dependent
Parent terms: is a positive regulation of mRNA catabolic process; is a regulation of nuclear-transcribed mRNA catabolic process, deadenylation-dependent decay
Regulates: positively regulates nuclear-transcribed mRNA catabolic process, deadenylation-dependent decay
Aspect: biological process
Evidence codes: IDA direct assay; IEA electronic annotation; IMP mutant phenotype; ISO sequence orthology; ISS sequence or structural similarity

Genes annotated directly (10):
- Cnot1 (CCR4-NOT transcription complex, subunit 1): involved in, ISS; IEA; ISO
- Cnot7 (CCR4-NOT transcription complex, subunit 7): involved in, IMP PMID:19716330; ISS; IEA; ISO
- Ago2 (argonaute RISC catalytic subunit 2): involved in, IMP PMID:19716330
- Zfp36l2 (zinc finger protein 36, C3H type-like 2): involved in, IDA PMID:22367205
- Tnrc6b (trinucleotide repeat containing 6b): involved in, IEA; ISO
- Zfp36 (zinc finger protein 36): involved in, IDA PMID:21278420; IEA; ISO
- Dhx36 (DEAH-box helicase 36): involved in, ISS; IEA; ISO
- Pabpc1 (poly(A) binding protein, cytoplasmic 1): involved in, IMP PMID:19716330
- Tnrc6a (trinucleotide repeat containing 6a): involved in, ISS
- Tob1 (transducer of ErbB-2.1): involved in, ISS; IEA; ISO

Genes annotated directly: involved in, ISS; ISO (4):
- Helz (helicase with zinc finger domain)
- Tnrc6c (trinucleotide repeat containing 6c)
- Zfp36l1 (zinc finger protein 36, C3H type-like 1)
- Cpeb3 (cytoplasmic polyadenylation element binding protein 3)
